Organism: Macaca mulatta
Source: Gene Ontology annotations
Aspect: biological process
Evidence codes: IBA biological aspect of ancestor; IEA electronic annotation; ISS sequence or structural similarity

Genes annotated directly (5):
- PALS1 (protein associated with LIN7 1, MAGUK p55 family member): involved in, IEA
- PLEC (plectin): involved in, IEA
- PRX (periaxin): involved in, IBA
- NDRG1 (N-myc downstream regulated 1): involved in, IEA
- SOD1 (superoxide dismutase 1): involved in, ISS

GO term: peripheral nervous system myelin maintenance
The process in which the structure and material content of mature peripheral nervous system myelin is kept in a functional state.
Identifier: GO:0032287
Synonyms: myelin maintenance in peripheral nervous system; peripheral nervous system myelin sheath maintenance
Parent terms: is a myelin maintenance; part of myelination in peripheral nervous system
